Organism: Homo sapiens
Source: Harmonizome dataset DISEASES Text-mining Gene-Disease Association Evidence Scores
Set type: disease
Association: gene-disease associations from automated text-mining of biomedical literature
Measurement: association by text-mining

Genes (70):
PHOX2A, KIF21A, CTU2, PRELID1, ROBO3, CHN1, SEMA7A, AMTN, MC1R, HOXA1, DPAGT1, LMLN, ECEL1, KCNV2, DPT, FOXC2, HOXB1, DDT, FRMD7, NBPF1, ADGRG1, VANGL2, SULT2B1, AMBN, PAF1,
LSR, MCM8, TBCE, SDCBP, ZIC2, FYB1, NDUFB9, MYDGF, BMP2K, FBLIM1, JMJD6, PDLIM1, EFNB1, STAT2, EREG, PANK2, ENAM, SIX3, GREM2, BUB1B, CNTN2, APBB1, PLA2G6, BTC, SALL4,
PITX2, GLO1, FGF8, MTM1, IDS, FOXL2, DMPK, AREG, NPHS2, FN1, PPP1R12A, PPT1, ERBB4, ATXN3, ATP7B, PIDD1, PAX6, DNM2, ACAN, PER1

Gene set: exotropia
